Organism: Homo sapiens
Source: Harmonizome dataset GO Biological Process Annotations 2025
Set type: biological process
Association: gene-biological process associations from curated gene annotations
Measurement: association by literature curation

Genes (14):
TOMM7 MTX2 MTCH2 MTCH1 HSP90AA1 TOMM40 TOMM70 HSPA4 TOMM5 TOMM6 TOMM22 TOMM20 SAMM50 MTX1

Set: outer mitochondrial membrane organization
A process that is carried out at the cellular level which results in the assembly, arrangement of constituent parts, or disassembly of the mitochondrial outer membrane. (Gene Ontology, GO_0007008)
Link: http://amigo.geneontology.org/amigo/term/GO:0007008
